Organism: Mus musculus
Source: MSigDB 2026.2.Mm, positional gene sets

Members (103):
Or1e1d, Aipl1, Ncbp3, Rabep1, Nlrp1a, Or1e29, Or1e20, Gm15377, 9230020A06Rik, 4930401O10Rik, Itgae, Or1e24-ps1, Or1e1b, Gm12321, Or1e16, Or1r1, Or1e1, Gm6733, Atp2a3, Ankfy1, Gm33351, 4930563E22Rik, Spns3, Or1e26, Or1e19,
Nlrp1b, Fbxo39, P2rx1, Or1e1f, Gm16013, Smtnl2, Or1e33, Pimreg, Gm24143, Gm17811, Mybbp1a, Or1e21, Zfp616, Dhx33, Or1e27, Or1e25, Aspa, Gm23226, Rpl23a-ps2, Or1e1c, Or3a10, Wscd1, Zzef1, Or1e23, Cyb5d2,
Xaf1, Camkk1, Or1e22, Gm12327, Shpk, Or1e28, Or1e18, Gm12326, Or1e30, 1700051A21Rik, Gm12322, Or1e31, Slc13a5, Gm22381, Mir6338, Emc6, Or1e17, Or3a4, Or1e36-ps1, Haspin, Tekt1, Or1e35, Txndc17, Or1e34, Spata22,
4933427D14Rik, Nlrp1c-ps, Or1e32, Ube2g1, Rpain, Zfp735, Trpv3, Nup88, Gm26121, 6330403K07Rik, Tax1bp3, Gm12331, Spns2, Gm16021, Med31, Mis12, Ggt6, Gm22297, 4732414G09Rik, Gm12712, Pitpnm3, Ctns, C1qbp, Trpv1, P2rx5,
Derl2, Gm19967, Gm22927

Gene set: chr11B4
Ensembl 102 genes in cytogenetic band chr11B4. Note: This mapping was done with Ensembl 102 as Ensembl switched to GRCm39 with Ensembl 103 which does not as yet have cytogenetic band mappings available as of Ensembl 109.
Exact source: Ensembl 102 mouse gene annotation on the GRCm38.p6 reference chromosomes only.
